microRNA set: multivesicular body lumen (GO:0097486)
Species: Homo sapiens
Database: miEAA, GO Annotations indirect mature

microRNAs (28):
hsa-miR-4529-5p hsa-miR-524-5p hsa-miR-513c-5p hsa-miR-514b-5p hsa-miR-5587-5p hsa-miR-6835-3p hsa-miR-330-3p hsa-miR-657 hsa-miR-217-5p hsa-miR-509-5p hsa-miR-6811-5p hsa-miR-520d-5p hsa-miR-6807-5p hsa-miR-3922-3p hsa-miR-4418 hsa-miR-3187-3p hsa-miR-3665 hsa-miR-3190-5p hsa-miR-3934-5p hsa-miR-6807-3p hsa-miR-6511b-5p hsa-miR-7153-3p hsa-miR-124-3p hsa-miR-3176 hsa-miR-133a-3p
hsa-miR-509-3-5p hsa-miR-6504-3p hsa-miR-4281
